microRNA set: Sh2d2a
Species: Mus musculus
Database: miEAA, miRTarBase mature

microRNAs (10):
- mmu-miR-466k
- mmu-miR-466a-5p
- mmu-miR-1188-5p
- mmu-miR-466i-5p
- mmu-miR-1187
- mmu-miR-466d-5p
- mmu-miR-466l-5p
- mmu-miR-3102-5p
- mmu-miR-466p-5p
- mmu-miR-466e-5p
